# histone H3K9cr reader activity

Organism: Homo sapiens
Source: Gene Ontology annotations
Aspect: molecular function
Evidence codes: IDA direct assay

A histone reader that recognizes a histone H3 crotonylated at lysine 9.

Genes annotated directly (1):
- BRD3 (bromodomain containing 3): enables, IDA PMID:27105114

Identifier: GO:0140019
Parent terms: is a histone H3 reader activity
